# nicotinate transport

Organism: Xenopus tropicalis
Source: Gene Ontology annotations
Aspect: biological process
Evidence codes: ISS sequence or structural similarity

The directed movement of a nicotinateacetate into, out of or within a cell, or between cells, by means of some agent such as a transporter or pore.

Genes annotated directly (1):
- slc5a8 (solute carrier family 5 member 8, gene 1): acts upstream of or within, ISS

Identifier: GO:2001142
Parent terms: is a monocarboxylic acid transport; is a nitrogen compound transport
